# Small cell lung carcinoma

Organism: Homo sapiens
Source: miEAA, MNDR precursor

microRNAs (18):
- hsa-mir-1180
- hsa-mir-1236
- hsa-mir-1247
- hsa-mir-1287
- hsa-mir-511
- hsa-mir-545
- hsa-mir-582
- hsa-mir-589
- hsa-mir-600
- hsa-mir-611
- hsa-mir-619
- hsa-mir-627
- hsa-mir-635
- hsa-mir-641
- hsa-mir-654
- hsa-mir-662
- hsa-mir-769
- hsa-mir-935
